renal Wilms' tumor
Rattus norvegicus, Rat Genome Database disease ontology annotations

Identifier: DOID:5176
Synonyms: kidney Wilms tumor; nonanaplastic renal Wilm's tumor; nonanaplastic renal Wilm's tumour; nonanaplastic renal Wilms tumor; renal Wilms' tumour
Parent terms: is a nephroblastoma
Evidence codes: ISO sequence orthology

Genes annotated directly (11):
- Bmi1 (BMI1 proto-oncogene, polycomb ring finger): ISO PMID:18467665
- Ezh2 (enhancer of zeste 2 polycomb repressive complex 2 subunit): ISO PMID:18467665
- Gpc3 (glypican 3): disease progression, ISO PMID:25366870
- H19 (H19 imprinted maternally expressed transcript): ISO PMID:11431321
- Pax2 (paired box 2): ISO PMID:18467665
- Sall1 (spalt-like transcription factor 1): ISO PMID:18467665
- Six2 (SIX homeobox 2): ISO PMID:18467665
- Suz12 (SUZ12 polycomb repressive complex 2 subunit): ISO PMID:18467665
- Tek (TEK receptor tyrosine kinase): ISO PMID:18467665
- Vegfa (vascular endothelial growth factor A): ISO PMID:18467665
- Wt1 (WT1 transcription factor): ISO PMID:18467665
